# positive regulation of CD8-positive, alpha-beta cytotoxic T cell extravasation

Organism: Gallus gallus
Source: Gene Ontology annotations
Aspect: biological process
Evidence codes: IEA electronic annotation

Any process that activates or increases the frequency, rate or extent of CD8-positive, alpha-beta cytotoxic T cell extravasation.

Genes annotated directly (1):
- FADD (Fas associated via death domain): involved in, IEA

Identifier: GO:2000454
Parent terms: is a positive regulation of CD8-positive, alpha-beta T cell extravasation; is a regulation of CD8-positive, alpha-beta cytotoxic T cell extravasation
Regulates: positively regulates CD8-positive, alpha-beta cytotoxic T cell extravasation
